Organism: Homo sapiens
Source: ChEA3 tissue library, other lower GI
Content: genes co-expressed with the factor in samples of this tissue

Co-expressed genes (300):
CLIP3, NR2F2, TULP3, TMEM35A, OSR2, BCORL1, HOXD11, SSC5D, EHD2, NALF1, EID1, ZFP36L1, MXRA8, TSHZ1, ZCCHC24, MEIS3, RTL8C, B4GAT1, KIF26A, CNRIP1, UBE2E2, CORO2B, PLEKHA4, GLIPR2, LAPTM4A,
QPCT, PCOLCE, ARF4, SHISA4, OLFML3, TWIST2, CD248, NAP1L5, LMO4, AHDC1, LHFPL6, DCUN1D5, VASN, FOXJ2, ANAPC13, TFAP2C, EFEMP2, ZNF362, FOXL2, TLE4, ZBED3, FIZ1, FKBP7, HSPB6, KCNIP3,
WASF1, NRBF2, DUSP7, EBF1, TXNDC12, MRC2, CDK2AP1, MARVELD1, CAP2, ARMCX1, PLPPR2, DIRAS1, SLC9B2, KDELR3, SNAI1, TMEM198B, ZBTB4, FKBP10, PDE4A, CDKN2C, POGLUT2, ADRA2C, CLEC2B, NRSN2, EFHD1,
SOBP, TCEAL8, RBM43, DBN1, MFGE8, C8orf48, SNAI2, ZYX, MYADM, HIKESHI, METAP1D, DLG4, GPC1, PCDHGA2, ANGPTL2, ISLR, FSCN1, PLBD2, LDOC1, LY6E, ATP6V1G2, NR2F1, TCF7L1, GSTA4, MID1IP1,
DLGAP4, TGFB1I1, PRDM8, NUMBL, TCEAL7, MAGEH1, GPR75, GSPT2, GPX8, STXBP1, FBXL7, ZNF385A, MMP19, OSTC, DNAJC8, GPSM1, COPS8, RARG, FZD2, RUNX1T1, JAZF1, GLMP, PRKACA, PRRX1, KRT10,
CDIP1, TMEM200B, CCNK, LYNX1, TSPAN9, BTBD19, FHL3, STRA6, CTIF, ANGPT1, TSHZ3, RASL11B, USB1, EFNB3, PLPP1, NEFM, EBF4, APH1B, RBIS, CDH13, NLGN2, BGN, PIANP, TCEAL1, HNRNPA0,
ATP6V1E2, PPP1R18, C1orf54, PARP2, ALG1, MASP1, ANKRD13B, PEAR1, PDLIM7, CPZ, GORASP2, BMERB1, C2orf76, UFSP2, SPON2, CREB3L2, THY1, TCEAL4, TMEM39A, HS1BP3, GAR1, S1PR3, NUDT11, SPIN2A, DAB2,
FAS, SLC16A2, TUBG2, MAMLD1, WBP11, NAB2, TWIST1, ELK1, RADIL, BAG2, PCDHGC3, P3H3, TRERF1, LINC02693, FBLN5, ZNF34, PRTFDC1, SMARCD3, STMN3, CRTAP, TPST1, UBE2V1, GRIA3, SSR3, RTL5,
GLRX2, TCF7L2, HOXD10, TSPAN5, HIC1, GLT8D2, SLC22A17, CBLN3, GYPC, HOXD4, TIMM10B, OSBPL5, PRRT1, SAMD14, CYB5R3, FBLN2, DTX3, ADAMTS12, HPF1, MRFAP1L1, RIN1, ARL2BP, B4GALNT1, RASA3, NACAD,
MSL3B, VAMP1, DUSP15, HSPA12B, COPZ2, GOLGA7, SMIM10, IFT52, TMSB4XP2, RYBP, RAB9A, ZNF503, PUS3, PTN, GPR161, SP2, ASPHD1, CHST7, ADRA1D, HAND2, NEXN, GLI3, PCYOX1, STX2, HOXA10-HOXA9,
ABITRAM, CALHM2, AEBP1, DCP1B, ZC4H2, FAM162B, MRGPRF, CTSF, NXN, SHOX2, SERPINH1, BMP1, ZNF580, RTN2, EMP3, F10, EIF3H, EFS, TMEM256-PLSCR3, C18ORF21, HOXA3, ZBED8L, SHANK1, DBIL5P, TUSC1,
GNA12, ZNF271P, PHF21A, BASP1, TOX2, CHN1, EDA2R, PIP5K1C, CSDC2, HOXA10, FBXO17, TSLIG3A, RAB3IL1, DNASE1L1, PCGF2, DCTN6, ZDHHC14, FAM43A, POMGNT2, COL6A1, SPDYE3, NDN, PCDHB2, CD276, TMEM69

Transcription factor: IKZF4 (IKAROS family zinc finger 4)
